# cobalt ion transport (GO:0006824)

Organism: Mus musculus
Source: miEAA, GO Annotations indirect mature

microRNAs (20):
- mmu-miR-132-3p
- mmu-miR-340-5p
- mmu-miR-379-5p
- mmu-miR-466f-3p
- mmu-miR-467f
- mmu-miR-298-5p
- mmu-miR-466i-3p
- mmu-miR-34b-5p
- mmu-miR-329-3p
- mmu-miR-1193-5p
- mmu-miR-669f-3p
- mmu-miR-804
- mmu-miR-709
- mmu-miR-362-3p
- mmu-miR-1839-5p
- mmu-miR-15a-5p
- mmu-miR-212-3p
- mmu-miR-1967
- mmu-miR-136-5p
- mmu-miR-582-5p
